endoplasmic reticulum lumen
Aspergillus nidulans FGSC A4, Gene Ontology annotations

The volume enclosed by the membranes of the endoplasmic reticulum.

Identifier: GO:0005788
Synonyms: cisternal lumen; endoplasmic reticulum cisterna; ER cisterna; ER lumen
Parent terms: is a intracellular organelle lumen; part of endoplasmic reticulum
Aspect: cellular component
Evidence codes: IBA biological aspect of ancestor; IEA electronic annotation

Genes annotated directly (2):
- bipA (Hsp70 family chaperone bipA): is active in, IBA | located in, IEA
- yos9: is active in, IBA

Genes annotated directly: located in, IEA (5):
ANIA_04623, ANIA_03463, pdiA, cpr2, ANIA_00847
